Organism: Caenorhabditis elegans
Source: WormEnrichr library GO Biological Process AutoRIF Predicted zscore
Set type: genes predicted for the term from their co-expression with genes already linked to it

Genes (200):
aat-3, afd-1, ajm-1, alg-2, arrd-4, atf-6, B0228.6, B0250.4, baz-2, bet-1, bet-2, C05D9.7, C05E11.3, C06B8.7, C16H3.3, C33D9.5, C52B9.8, cam-1, cbp-1, cdc-25.2, cdh-3, cdh-4, cdh-9, ced-11, ceh-20,
ceh-27, ceh-58, cfz-2, chd-3, chd-7, cht-1, citk-1, clec-78, cls-3, cnt-2, coh-1, col-121, crb-1, csk-1, D2005.6, daf-1, daf-19, ddr-1, ddr-2, dex-1, dgn-1, din-1, dip-2, dlg-1, dpy-21,
dpy-22, dpy-27, dys-1, ebax-1, efn-4, egl-27, egl-46, elks-1, emb-5, epg-7, epi-1, eya-1, F14B4.1, F31A3.5, F33E2.5, F39C12.1, F46H5.4, F47G4.4, F52G3.1, F53B3.5, fbxc-51, flcn-1, fmi-1, gei-4, gei-8,
gex-2, git-1, gogo-1, grdn-1, grk-1, hbl-1, hmp-1, hmr-1, hrpr-1, hst-3.2, ifa-3, igcm-1, igcm-3, ina-1, inx-3, jac-1, jmjd-3.1, K01A2.3, K09F5.6, K10C3.4, kal-1, lam-1, lam-2, lam-3, lat-1,
ldb-1, let-19, let-418, let-526, let-711, lgl-1, lin-17, lron-11, lrp-2, mab-20, madd-2, magi-1, mbk-2, mec-8, mel-11, mig-10, mig-15, mig-38, miz-1, mrck-1, mtm-5, myrf-2, nab-1, ncam-1, ncx-3,
nlr-1, nsy-1, osg-1, pat-3, pbrm-1, pha-4, pis-1, pkn-1, plx-1, plx-2, pop-1, pqn-15, pqn-41, pqn-65, pqn-80, pqn-87, ptp-3, ptrn-1, pxd-1, R09E10.5, rbr-2, rig-1, rig-4, sam-10, sax-3,
sdc-3, sdn-1, set-16, set-19, skr-21, sma-1, snrp-200, sor-1, spat-3, spc-1, src-1, ssl-1, sup-26, sup-37, sur-2, swsn-4, swsn-7, syd-2, syg-1, syg-2, T09B4.5, T26C12.3, tam-1, ten-1, tol-1,
top-2, tres-1, ttyh-1, unc-33, unc-40, unc-44, unc-5, unc-70, unc-71, unc-73, unc-84, vab-1, vab-15, vab-3, W03G11.4, wnk-1, Y39G10AR.11, Y49A10A.2, Y64G10A.7, Y75B8A.6, zag-1, zfp-1, ZK287.1, zoo-1, ztf-6

Set: glycosaminoglycan biosynthetic process (GO:0006024)
